# mitochondrial complex II deficiency

Organism: Drosophila melanogaster
Source: Alliance of Genome Resources disease annotations
Evidence codes: IEA electronic annotation

A mitochondrial metabolism disease characterized by a highly variable phenotype. Some patients have multisystem involvement of the brain, heart, muscle, liver, and kidneys resulting in death in infancy, whereas others have only isolated cardiac or muscle involvement with onset in adulthood and normal cognition. It has material basis in homozygous or compound heterozygous mutation in the nuclear-encoded SDHA gene on chromosome 5p, the nuclear-encoded SDHAF1 gene on chromosome 19q, or the nuclear-encoded SDHD gene on chromosome 11q23.

Associated genes (6):
- SdhBL (Succinate dehydrogenase, subunit B (iron-sulfur)-like): implicated via orthology, IEA based on SDHB (Hsa)
- SdhD (Succinate dehydrogenase, subunit D): implicated via orthology, IEA based on SDH4 (Sce), SDHD (Hsa)
- SdhB (Succinate dehydrogenase, subunit B (iron-sulfur)): implicated via orthology, IEA based on SDHB (Hsa) | implicated, CEA (SdhB<ex66>) PMID:17056719; CEA (P{EPgy2}SdhB<EY12081>) PMID:30805566; CEA (P{EPgy2}SdhB<EY12081>) PMID:17056719
- Sdhaf3 (Succinate dehydrogenase assembly factor 3): implicated via orthology, IEA based on SDH7 (Sce)
- SdhA (Succinate dehydrogenase, subunit A (flavoprotein)): implicated, CEA (SdhA<1404>) PMID:18599508; CEA (SdhA<1110>) PMID:18599508 | implicated via orthology, IEA based on SDH1 (Sce), SDHA (Hsa)
- SdhAL (Succinate dehydrogenase, subunit A (flavoprotein)-like): implicated via orthology, IEA based on SDHA (Hsa)

Identifier: DOID:0060537
Synonyms: isolated mitochondrial respiratory chain complex II deficiency; isolated succinate-coenzyme Q reductase deficiency; isolated succinate-CoQ reductase deficiency; isolated succinate-ubiquinone reductase deficiency; succinate CoQ reductase deficiency
Parent terms: is a mitochondrial metabolism disease
